Organism: Homo sapiens
Source: miEAA, GO Annotations indirect mature

microRNAs (190):
hsa-let-7e-5p, hsa-miR-1-3p, hsa-miR-103a-3p, hsa-miR-106a-5p, hsa-miR-106b-5p, hsa-miR-107, hsa-miR-10a-5p, hsa-miR-1183, hsa-miR-1200, hsa-miR-122-5p, hsa-miR-124-3p, hsa-miR-1247-3p, hsa-miR-128-3p, hsa-miR-1289, hsa-miR-1297, hsa-miR-1303, hsa-miR-1304-3p, hsa-miR-130a-3p, hsa-miR-130b-3p, hsa-miR-130b-5p, hsa-miR-140-3p, hsa-miR-141-5p, hsa-miR-143-5p, hsa-miR-145-3p, hsa-miR-145-5p,
hsa-miR-15a-5p, hsa-miR-15b-5p, hsa-miR-16-5p, hsa-miR-17-3p, hsa-miR-17-5p, hsa-miR-1825, hsa-miR-1915-3p, hsa-miR-192-5p, hsa-miR-193b-3p, hsa-miR-193b-5p, hsa-miR-195-5p, hsa-miR-1976, hsa-miR-199a-5p, hsa-miR-199b-5p, hsa-miR-19a-3p, hsa-miR-19b-3p, hsa-miR-204-5p, hsa-miR-208a-5p, hsa-miR-208b-5p, hsa-miR-20a-5p, hsa-miR-20b-5p, hsa-miR-21-5p, hsa-miR-211-5p, hsa-miR-215-3p, hsa-miR-215-5p,
hsa-miR-216a-3p, hsa-miR-216b-5p, hsa-miR-221-3p, hsa-miR-222-3p, hsa-miR-2278, hsa-miR-24-1-5p, hsa-miR-24-2-5p, hsa-miR-26a-5p, hsa-miR-26b-5p, hsa-miR-27a-3p, hsa-miR-27b-3p, hsa-miR-301a-3p, hsa-miR-301b-3p, hsa-miR-302c-5p, hsa-miR-3074-5p, hsa-miR-3119, hsa-miR-3135b, hsa-miR-3137, hsa-miR-3152-3p, hsa-miR-3155a, hsa-miR-3155b, hsa-miR-3156-5p, hsa-miR-3176, hsa-miR-3190-5p, hsa-miR-3198,
hsa-miR-324-5p, hsa-miR-335-5p, hsa-miR-33a-3p, hsa-miR-3614-5p, hsa-miR-3651, hsa-miR-3652, hsa-miR-3657, hsa-miR-3658, hsa-miR-3662, hsa-miR-3666, hsa-miR-3681-3p, hsa-miR-382-3p, hsa-miR-3922-3p, hsa-miR-409-3p, hsa-miR-411-5p, hsa-miR-421, hsa-miR-424-5p, hsa-miR-4279, hsa-miR-4294, hsa-miR-4295, hsa-miR-4307, hsa-miR-4309, hsa-miR-4310, hsa-miR-4324, hsa-miR-4430,
hsa-miR-4465, hsa-miR-4468, hsa-miR-4503, hsa-miR-454-3p, hsa-miR-4659a-3p, hsa-miR-4659b-3p, hsa-miR-4669, hsa-miR-4695-3p, hsa-miR-4712-5p, hsa-miR-4722-3p, hsa-miR-4726-3p, hsa-miR-4743-5p, hsa-miR-4753-3p, hsa-miR-4755-5p, hsa-miR-4772-3p, hsa-miR-4775, hsa-miR-483-5p, hsa-miR-484, hsa-miR-497-5p, hsa-miR-5001-3p, hsa-miR-5006-3p, hsa-miR-500b-3p, hsa-miR-504-3p, hsa-miR-513a-5p, hsa-miR-518a-5p,
hsa-miR-5195-3p, hsa-miR-519a-3p, hsa-miR-519b-3p, hsa-miR-519c-3p, hsa-miR-519d-3p, hsa-miR-520g-3p, hsa-miR-520h, hsa-miR-526b-3p, hsa-miR-527, hsa-miR-544b, hsa-miR-548ae-3p, hsa-miR-548ah-3p, hsa-miR-548aj-3p, hsa-miR-548am-3p, hsa-miR-548aq-3p, hsa-miR-548j-3p, hsa-miR-548x-3p, hsa-miR-552-5p, hsa-miR-556-5p, hsa-miR-5571-5p, hsa-miR-5582-3p, hsa-miR-564, hsa-miR-5683, hsa-miR-5693, hsa-miR-5697,
hsa-miR-5698, hsa-miR-576-3p, hsa-miR-590-3p, hsa-miR-6134, hsa-miR-623, hsa-miR-6499-3p, hsa-miR-6500-3p, hsa-miR-6501-3p, hsa-miR-6507-5p, hsa-miR-660-3p, hsa-miR-6727-3p, hsa-miR-6736-3p, hsa-miR-6747-3p, hsa-miR-6764-5p, hsa-miR-6773-3p, hsa-miR-6778-3p, hsa-miR-6787-3p, hsa-miR-6791-3p, hsa-miR-6812-3p, hsa-miR-6815-5p, hsa-miR-6829-3p, hsa-miR-6832-5p, hsa-miR-6836-3p, hsa-miR-6838-5p, hsa-miR-6840-3p,
hsa-miR-6865-5p, hsa-miR-6869-5p, hsa-miR-6875-3p, hsa-miR-6879-3p, hsa-miR-6887-3p, hsa-miR-6890-3p, hsa-miR-7157-5p, hsa-miR-7158-5p, hsa-miR-7159-3p, hsa-miR-770-5p, hsa-miR-7854-3p, hsa-miR-891a-3p, hsa-miR-892a, hsa-miR-93-5p, hsa-miR-943

microRNA set: sulfate transport (GO:0008272)
